# orotidine-5'-phosphate decarboxylase activity

Organism: Rattus norvegicus
Source: Gene Ontology annotations
Aspect: molecular function
Evidence codes: IDA direct assay; IEA electronic annotation; ISO sequence orthology

Catalysis of the reaction: H+ + orotidine 5'-phosphate = CO2 + UMP.

Genes annotated directly (1):
- Umps (uridine monophosphate synthetase): enables, IDA PMID:6134725; IEA; ISO

Identifier: GO:0004590
Parent terms: is a carboxy-lyase activity
